Organism: Homo sapiens
Source: Comparative Toxicogenomics Database

Marker or mechanism genes (18):
- HIF1A (hypoxia inducible factor 1 subunit alpha): PMID 36162953
- PROC (protein C, inactivator of coagulation factors Va and VIIIa): PMID 12730085, 25748729
- F13A1 (coagulation factor XIII A chain): PMID 10365735
- KDR (kinase insert domain receptor): PMID 26600200
- JAK2 (Janus kinase 2): PMID 20434300
- F3 (coagulation factor III, tissue factor): PMID 14967414
- CSF2 (colony stimulating factor 2): PMID 8120554
- F13B (coagulation factor XIII B chain): PMID 16241947
- F8 (coagulation factor VIII): PMID 16875063
- F2 (coagulation factor II, thrombin): PMID 12296757, 19920886, 9869612
- SERPINC1 (serpin family C member 1): PMID 55783, 6435583, 8810955
- EPO (erythropoietin): PMID 12670338, 17547733
- LPA (lipoprotein(a)): PMID 9164807
- F5 (coagulation factor V): PMID 12296757, 12827938, 12865888, 15033664, 16875063
- F7 (coagulation factor VII): PMID 14967414
- SERPINA10 (serpin family A member 10): PMID 15461625
- MTHFR (methylenetetrahydrofolate reductase): PMID 19123085
- PIGM (phosphatidylinositol glycan anchor biosynthesis class M): PMID 16767100

Therapeutic target genes (4):
- PLAT (plasminogen activator, tissue type): PMID 11144008, 15557913, 19415734
- PLAU (plasminogen activator, urokinase): PMID 15557913, 3161212, 3488869, 6359570
- PLG (plasminogen): PMID 7215189
- TFPI (tissue factor pathway inhibitor): PMID 18480984

Disease: Venous Thrombosis
Identifier: MESH:D020246
